# NELFE (part 4 of 4)

Organism: Homo sapiens
Source: Harmonizome dataset ENCODE Transcription Factor Targets
Set type: transcription factor
Association: target gene-transcription factor associations by binding of transcription factor near transcription start site of gene
Measurement: transcription factor DNA-binding by ChIP-seq

negative elongation factor complex member E. The protein encoded by this gene is part of a complex termed negative elongation factor (NELF) which represses RNA polymerase II transcript elongation. This protein bears similarity to nuclear RNA-binding proteins; however, it has not been demonstrated that this protein binds RNA. The protein contains a tract of alternating basic and acidic residues, largely arginine (R) and aspartic acid (D). The gene localizes to the major histocompatibility complex (MHC) class III region on chromosome 6. [provided by RefSeq, Jul 2008] (NCBI Entrez Gene Database, 7936)

Genes, continued:
FGF11, LMAN1, ANKFY1, SNORD50A, ADI1, TRIM44, XRCC4, ZC3H7A, SYNJ2, GET4, CYTH1, PIAS3, PWWP2A, UBL7, ITPKB, TOR2A, SEPTIN11, PNPLA2, PIP4K2C, ASTE1, TMEM120A, RPS28, PKM, TMEM35B, SMYD3,
ALG10B, UXS1, BCL2, ARL10, ITPKA, FBXO22, MOB1B, CRY2, TPK1, ATP6V0B, CIMAP2, ZNF280D, HMX2, PPOX, XRN2, NME3, WAC, MRPL42, PICALM, MCAT, ENTPD4, THADA, NPLOC4, SESN1, BCL2L1,
MRPL21, PTBP3, BPI, GUCA1B, ACAD11, C19orf53, CRELD1, BCL11A, IFI30, PTRH1, RGS11, FUBP3, C17orf100, SNHG5, C2orf81, RIT1, ABHD16A, URAD, RPL7A, RRS1, HEATR3, DPF3, DCAF8, FERMT3, BTAF1,
CS, WFDC9, PRKCB, SPATA6, RBMXL1, SFXN5, PNISR, WAPL, PTCH1, NFYA, ARSG, PEDS1, SREK1IP1, C18ORF21, DLL1, H2BC13, ZBTB12, UBL3, DOCK4, SUMF1, ZNF846, GZF1, TOPORS, ZNF563, NOP2,
PCNA, DPP8, CMTM7, MRGBP, RPS6, ANKRD12, TMEM41A, LGALS9, TTC4, IRF1, SMYD5, TOMM5, EAPP, C4orf36, SERPINE1, H4C6, TMEM98, SNW1, DDA1, ADCY9, TSEN54, KNOP1, UBR5, RNF14, HES5,
ELP4, CPSF3, ECD, HERPUD2, CBL, SHC1, MT3, PCBP1, VASN, MBD5, RCC1, ZFYVE16, CFAP36, IFT80, TRIM68, SLC25A14, EMC7, STAT1, PTRH2, TMX4, MRPL30, UBE3D, ERICH6, KIAA0232, WDR55,
C1orf198, MECP2, COX6C, POLR2K, SPG21, GCC1, WDR37, CANT1, MBTD1, KCNK6, SRRD, PRDM2, TSEN2, SPAG9, NDUFAF7, TMEM86A, PSPC1, CEP41, DCAF1, GSS, PARP10, TSLIG3C, CBLB, BMP8A, GNB1L,
DNAJB14, GADD45GIP1, HOMER3, EXOSC6, CDAN1, PSMB10, SNORD87, HIKESHI, LRP8, LY86, CCDC137, ZSWIM4, CAPG, KHSRP, AGPAT1, MAP3K14, MYSM1, GNAO1, EIF3L, RAB28, EEF1G, RBM12, SERPINE2, CHRNB1, IPO4,
SMARCB1, BORCS8, TSPAN13, CRTC2, EIF4E2, UBR4, CDC42BPA, ECE2, RPS6KC1, NUP50, RPS15, P2RY1, MIR423, HEXB, RDH11, HIVEP2, UNC45A, IVNS1ABP, NUB1, SMC3, ILF2, GTF2E2, TLK2, CYFIP2, SLC29A3,
VPS26B, UBXN2A, CSNK1D, CDK14, LYL1, ATP23, CDC37L1, ATP6V1F, RNPEPL1, HOXC10, C5orf15, TAF9B, ISCA1, HSD17B11, GLCCI1, MRPL10, GRAMD2A, C1orf52, AFF1, SNORA16A, COG3, CHMP3, ACSF2, LSM12, E2F8,
TAF2, CHMP2B, VMA22, PPP6R2, ABCG1, ATP5F1C, FAM174C, LEO1, TARBP2, DNMBP, CBS, DEDD2, DCAF17, CSTB, SNHG6, PBK, RAB31, ADARB1, CCN1, NPC2, ARHGDIB, TECR, H3C2, ADAMTSL5, NOL7,
GNA11, RNF44, NDEL1, PER1, ATP5MG, SAMTOR, C15orf62, STARD3, ARFGAP3, SAPCD2, MAD2L1, VDAC3, ALAS1, TBC1D22A, CCS, CLTB, MFSD8, ATPSCKMT, HAP1, EFNB1, RNASEH2C, MSH4, SLC38A2, SNX11, RUVBL1,
CLN8, CACNB1, GBE1, MARVELD1, NDRG1, HBP1, SIPA1, TNRC6C, LTA, CD79A, IKBKB, RPS6KA5, DCAF10, IVD, ZDHHC8, SNHG4, KSR1, KLHL36, TRMT11, INKA2, BCAS3, TRMT1L, STT3A, SLC25A11, C1QTNF12,
GTF2H1, HDLBP, RFC4, L3MBTL2, ZNF865, TRAP1, MSH5, HJURP, TMEM192, CDS2, DPY19L1, ISOC2, MAP1LC3B, ORMDL3, PTMS, SNTA1, CMC2, MRPL1, ZC3H15, COX7A1, POFUT1, ARFRP1, TLR2, INTS1, THNSL1,
CEP15, ATP6V0D1, KDM5A, RFX5, BAZ1B, SLC25A13, POLA1, RPS18, FADD, P3H1, THUMPD3, SETD1B, HACD2, JMJD6, RRP1, WDR26, FGD2, CMTM8, H4C8, RPAP1, KCMF1, VPS13A, TMEM39B, BLOC1S2, ZGRF1,
RCBTB2, FLI1, TASP1, SLC30A5, DUSP1, PSAT1, OAS2, TENT4A, SMIM20, UBP1, SREBF2, ZDHHC18, RHEB, TAF1C, CASS4, MCRIP1, STRADA, TIPARP, PCYT2, CLCN7, FAF1, CBARP, SFXN1, MYC, TBL1XR1,
EPB41L2, CKAP2, PCF11, SNRNP25, POLR1H, ERO1A, PSMD2, POU4F1, KICS2, ISYNA1, TXLNG, NIBAN1, ENC1, TAX1BP3, ASXL2, ERAL1, TSC22D3, RBM22, FAM199X, APOLD1, SEPTIN6, RPL8, TEX264, KMT2A, PFKFB1,
ZRANB3, MGAT2, IGFBP2, NUDT1, TOGARAM1, DNAJA3, KBTBD7, PLIN3, MAD1L1, ADISSP, JRK, NEK8, AGPS, KDSR, PRR5, SHMT1, GATAD2A, PFDN1, TK2, CWC25, TAF8, POLD4, MTHFD2, MYO1G, MIR129-1,
SAMD4A, NIT1, GPS2, PRKAA2, C19orf47, VBP1, SKP1, MRPL12, MCM8, ADNP2, ZNF3, MGMT, NSFL1C, AGK, SPRYD7, NDUFA5, CZIB, GRB2, NXT2, AAK1, TM7SF2, THAP6, RPS3, XPO1, C1orf74,
TMEM69, BARD1, DPY19L3, EIF3I, SPRYD4, ERO1B, ZEB1, SIL1, INTS3, OSBPL7, SAMD4B, CDK8, TMTC2, TRA2A, RPS5, GPN3, INPP5A, ANKRD46, LRRC45, ULK2, RPN2, RNF123, RAD18, FAM3A, EXTL2,
SNORA68, RBFA, CCDC51, CA8, MBLAC2, MLLT11, ZNF260, VAMP8, WRNIP1, MRPL3, RAP1GDS1, FAM222A, CCDC61, SMPDL3B, UQCC3, SLU7, SLC25A53, MDFIC, MKNK1, STAT2, DPM2, LYSMD3, IRF5, PIP4P2, UGGT1,
TDRD5, TBCA, SEL1L, BTF3L4, PHYH, SRA1, TAGAP, OSGEPL1, LIMA1, ALKBH2, LEPROTL1, MOB3B, HPRT1, CNNM3, TARS1, ARRDC1, IFT38, CATSPERD, UTP14A, MAGOH, NEK7, TMEM144, TRAF1, RMC1, CMTM4,
USPL1, SLC10A3, CD99L2, TEAD3, BCKDK, ZFAND4, PGRMC2, ATOX1, SLC16A14, MCM7, LLGL1, TEX14, CASP2, CDK1, ABCB7, TROAP, IRF2BP1, ACD, PDCD2, METTL15, DHX34, H1-1, H3C1, INSYN1, UCHL3,
PIGC, CRAT, RNF114, PIK3R3, RAB3A, MCFD2, MTSS1, TSFM, MAFA, KRTCAP2, MYBPH, HYCC2, ELF1, CDA, PBXIP1, CENPV, PRKAR1A, NUDCD3, RALGAPA1, UNC119B, GPSM2, RDX, IFT56, PARP6, CFAP184,
SLC12A6, FMO5, TRMT2A, ZBED4, TRA2B, RNF166, AGO4, SLC16A3, DOT1L, HNRNPU, DERA, ATP6AP1, ZZEF1, UBOX5, TADA3, ZNF180, ENDOD1, DNAAF1, PREX1, ZNF318, MTIF3, ATP6V0E1, DNA2, USP42, GNAQ,
ADGRV1, PLBD2, ATP5PD, CDK11B, RNLS, ACAD8, ZNF519, TM2D2, NDUFV2, RIDA, GALK1, HSPA4L, DGKZ, ATG2B, STXBP3, SLC43A3, RBL2, RABEP2, C8orf76, C5orf34, ETV3, PCSK7, RAP2A, GTPBP8, ERCC6L,
SMPD4, PPP1CA, CCDC12, DHX29, DPM3, NUDT6, LCMT2, HLA-DRB5, LRTOMT, HSPG2, POLR2G, AEBP2, SNX12, NMI, SNAPC3, ENO2, IPO5, IFNGR1, RREB1, CIART, ZSCAN29, PRDX6, SLC8B1, TUBA1C, PDPR,
CASP8, NKIRAS2, C2CD2L, SPCS1, COPS2, VARS1, H4C9, RPPH1, COMMD3, CCL25, PMEL, DHRS13, TCP1, GPATCH8, DNTTIP1, TMED2, VEGFA, SLC26A2, KLF11, GET3, UCP2, PRPF8, SENP7, METAP1, SUPT3H,
TSPAN32, METTL21A, TBPL1, CHST3, APOOL, TDG, SLC44A4, MIDEAS, CAB39L, CLTC, SMG8, PSTPIP2, SOCS6, FOXJ3, XRCC1, ZFR2, STAP1, ARB2A, NUP88, ACTR3, DPH2, TRAF2, ZFP3, PRR15, ATP10D,
DOLPP1, ATN1, SPHK1, FOXA3, FRMD8, DDX52, MRPS18C, SRSF6, KLC4, HEPACAM2, CACFD1, KIDINS220, DAAM1, TONSL, ZNF771, RAD51C, RPS6KB2, CYTH4, RFWD3, KDM5C, MTERF2, ALKBH8, BLTP3A, CASP8AP2, SIRAL2,
USP34, POLR1B, SLC22A5, HDAC7, BRD8, SNRPB2, SMAD2, PHIP, LRRC59, IARS1, TMEM219, TRUB1, BCAT1, PLA2G15, SLC38A7, ZNF726, CRK, SPAG5, TRAF6, DAXX, ZSWIM6, MAP2K5, HSPBP1, SWT1, OST4,
SNAP23, FIS1, DNM1L, RAB6A, MRFAP1, ABHD17A, ANKRD50, LUC7L3, AMN1, FN3KRP, RNASEH1, AACS, XKR5, RSBN1, ITIH1, LBR, RABEPK, CDC23, RGL1, CAMK2D, MYD88, RPS7, DUSP7, KDM8, RUVBL2,
PNKP, ST8SIA6, HDAC1, NCAPD3, MRPS23, METTL6, AGL, RNPS1, R3HCC1, AARS1, GPAM, TTC3, FBXL2, XTBD1, GATB, OGFOD1, MYL12A, GNPTG, MBP, VDAC1, SMARCA4, TULP3, CPSF4, NEK9, MRNIP,
PCCA, IL5RA, MKS1, POU2F2, DCK, HLA-DRA, VPS33B, ATXN2, RNF113A, PACS2, SGCD, TSC1, LRRIQ3, ZCCHC4, GRSF1, SMARCA2, THAP11, MTMR4, MAGT1, FAR1, TEN1, RELL2, KYAT3, KAT7, RP2,
WDR48, SELENOK, NAT10, H4C3, ERBIN, CISD1, CCNJ, POLR2A, EIPR1, ZBTB48, ID1, DFFB, ZNF189, PAICS, MAD2L2, KAZALD1, ZNF800, SLC38A10, ZNF839, NHLRC3, ZMYND11, ROPN1L, ETNK1, ARIH2, IBA57,
AP5Z1, C18orf32, BAMBI, PPCDC, SF3B3, INTS14, RPL19, RPS13, DTX3L, GKAP1, PALM, RBM43, AJM1, MIX23, SNX14, RASA1, PPP3CC, LPGAT1, AGO3, RCE1, OSM, CNOT2, RC3H1, RBM4, EPB41,
KDELR1, MACROH2A1, SYNE3, SH3GLB2, GLO1, ELMOD3, ANKRD49, FKBP1B, SPAST, EMC4, FCF1, MCM3, NAPG, KDM1B, S100A10, NKPD1, ZFR, RELT, APLF, PLXNA3, ATOH8, NF2, ABAT, GET1, BPHL,
SMARCD2, MBD4, COG6, PARL, SRR, ZNF689, TYRO3, ATXN10, WDR89, GRAMD4, SLC25A44, TM7SF3, SPTLC1, FUT1, HEATR6, SIDT2, CACUL1, BEGAIN, SNORD12C, TMEM278, TRIAP1, PANX1, PIK3CB, RTN3, LRWD1,
SPG7, VPS33A, CCNQP1, BATF, CCNC, RASSF6, SCAND1, MECR, MPP1, THG1L, CARD11, METTL25, VRK3, RASAL3, PRMT9, KDM6A, MCM3AP, MAP3K11, ZNF597, PEX7, LACC1, TMEM68, ATG10, UTP20, MAGED2,
S1PR2, NECTIN1, THCYTX, CCNF, CCDC102A, TXNDC9, STOML2, INPP5D, GRAMD1B, ATG5, PRP4K, FRA10AC1, ARHGAP9, ARMCX2, COMMD6, DENND6A, MARCHF7, HPCAL1, SET, ARMC1, ESRRA, ACYP2, SPATA24, INTS15, ZNF609,
USP46, NEMP1, GRAMD1A, TYW1, EZR, POLE3, TSPYL2, BRAP, FBXL20, ENDOV, KPNB1, C1orf159, HMGA1, JADE2, KLHL32, PSMC5, MAPKAPK2, BRCA2, BBS9, ISCA2, ZNF426, IL17RA, HDAC11, PAN3, TXNDC17,
TMEM59, SPDL1, RGMB, TNFSF14, LYRM2, METTL18, IFT57, CITED4, FERRY3, LGALSL, PIGX, ATP6V0A1, COX11, RNF145, CDADC1, RASSF4, SLC25A35, GPR132, FYN, ADM, HTT, TTC5, TET3, NOPCHAP1, TBC1D9,
MIIP, LOC646862, ARMC6, IMP3, C17orf75, PNPT1, SAFB2, DEPDC1B, JAK1, PTP4A3, IQCB1, MRPL46, CCNB2, WDR18, NUP93, BCCIP, NPR2, SNORD73A, TPCN1, HYOU1, DENND1A, SNX16, NOL9, SMOX, BLK,
SETD6, TMEM222, LIG1, RSRC1, VMO1, SAMD1, PDE3B, EPS15, ENTPD5, SPNS1, NIN, NTMT1, ID3, BZW1, SUSD3, CAMK1, TNS3, REEP6, TOX4, MTA2, SGMS1, ATXN7L1, DNLZ, TAF4, XBP1,
DCUN1D3, AP1G1, RAE1, TNFSF9, MON2, APOBEC3B, MAPK14, ERGIC2, STX17, STAT4, ZNF43, RNF111, OSBPL8, GGA2, MBTPS1, MED18, DBT, ZNF296, FARS2, CCDC117, PRKAG2, OGFRL1, TSPO2, TRIM21, IPPK,
BTG3, CLIP2, INPP5F, EHD2, GTF2IRD2, CALM3, ADCK5, AIFM1, KIAA0040, TUFM, UQCRQ, CDYL2, AURKB, VPS25, PYM1, PHPT1, GRK5, EXOC6, CFAP410, GDF1, STXBP5, TMEFF1, LPIN2, EVI2A, RIOX2,
GOLGA2, SH3GL1, UBE4B, DOP1A, PABPC4, PLRG1, RABGGTA, NAA10, GOLGA3, HAUS1, SEC23A, TIPIN, ME1, PNRC1, WARS2, MEX3C, UBE2V2, RNF149, CRADD, POGZ, CD46, IRGM, PGM2L1, LYST, CIT,
MASTL, ZBTB44, ESD, SNX5, WDR43, SLC37A3, CYP4F3, NCOA1, EIF3C, MIR10A, STK36, MIR330, YBX2, TRNT1, SLF2, ACSL3, NADK, POU2AF2, JDP2, PANK4, ELF4, KCTD9, CDK7, EXO5, TNRC6A,
NOL10, DNAL1, RNFT2, VSIG10, DAZAP1, PNPLA8, CAMK2N2, NAB2, HIGD2A, THOC6, CCDC93, CCDC167, DTX1, DYNC2I2, RNPEP, NRROS, CSNK2B, CHST12, LY96, LMNB2, SLC35A1, CHEK2, MTDH, OXNAD1, NFIL3,
SEC31A, METTL25B, ZNF266, ALDH9A1, TXNL1, TRAF7, MCTS1, AP3M1, CCDC85C, PIAS4, TANGO6, PTK2B, SLC10A7, NUDT21, APBB3, CCRL2, IRAG2, SWSAP1, EHMT1, TSLIG3B, PALB2, STKLD1, MTX3, PIK3R1, SLC6A8,
ARHGAP19, COX7B, GTF2A1, ARRDC3, VTI1B, TMEM123, APRT, FAM149B1, PHF8, POLR2L, USP15, DDRGK1, KRABD3, ATPAF2, SLC25A23, PRSS41, GHR, FIGNL1, HNRNPF, IPO11, UBE2D2, GNAI2, ABCE1, ACP2, RNF169,
PRR14L, GALK2, LEFTY1, KCNQ1OT1, C7orf25, L3HYPDH, LARP4B, TMEM161B, CLPTM1, RANBP3, POLE, LIMK1, PTH2, GAR1, FEM1C, YTHDF1, IL3RA, PIK3CD, ELK3, RND2, GNAS-AS1, DNAAF19, ZCCHC2, CBX6, ZYX,
MTRF1L, SELENOF, DENND5B, CAGE1, CENPB, SDE2, ATP1A1, TBC1D12, SF3A1, SNHG1, MOSMO, NXPE3, WDR5B, KLHL8, BRMS1L, MAP2K2, SAP18, MBD3, SLC19A1, GALNT4, ZFAND2B, SEPTIN8, SDHB, PPP5C, KIF15,
ELK4, ANKRD33B, FAABTP, GEMIN8, TERF2IP, ALMS1, WDR35, GNGT2, PPP4R2, FBXL13, HSPB9, S100A11, LRRC61, RGS9BP, TNF, PGAP1, USP9X, JUND, ALG6, RPTOR, FDXR, TNNI3, ZKSCAN1, USP44, ERI3,
SYS1, NDUFS8, CUL7, PINLYP, FKBP14, WNT16, TMEM106B, POLM, PTP4A2, MFGE8, NXPE4, BMI1, HACL2, ARL4C, ADAM9, FZD5, WDR1, CTNS, TNFRSF1B, COQ4, SCAP, POC1B, EHBP1, SUV39H1, C5orf24,
GOSR2, TMEM164, RPS17, DIS3L2, MAGI3, HIPK2, PLEKHM2, PXMP4, MPHOSPH6, RB1CC1, C15orf40, PVR, MRPS30, AQP11, FBXL4, CLIP1, BRI3BP, RPL23, ARL6IP5, MINK1, SH3BGRL3, MGAT4B, ATG16L2, NABP2, SLX9,
GMPPA, H2AC20, TUT1, C1orf174, ZCCHC7, G6PC3, ADAMTS8, NUMA1, PLEKHM1, CSNK2A1, C12orf60, MFSD11, ENAH, WEE1, SH2D5, SIRPA, RFT1, TTC32, PSMB3, B4GALT3, SPRY4, ABHD8, UGCG, TTC33, ABCF1,
NUDT4, MTRES1, ZNF414, IFT81, SCLT1, JPX, DGAT1, CTNNAL1, CNOT4, OLA1, GNPNAT1, BCDIN3D, TUBA4A, NET1, EPOR, NADK2, USP1, RAB10, C6orf62, AAMP, CPSF2, PHYHD1, WWP2, ZNF2, BICD1,
FCGR2B, PRELID1, RESF1, TEX19, INTS13, LIF, ZDHHC9, PDXK, APBA3, ZNF668, UBXN11, ORC6, ORC3, LAMA5, MED6, FAU, NBAS, USP33, CDK10, BCL7C, BCL2L2, BRD1, CCNE1, MKI67, DIS3L,
SNAPC2, ODC1, UBE2G1, MOAP1, GBP2, RPL7L1, SNORD45C, DHX38, BCL7A, SLAIN2, ITGBL1, LY6K, H4C14, TRIM32, COL1A1, SNORD75, SLC19A3, PSMD10, ZFAND1, RETREG2, MYL4, GMDS, ZNF703, MICU3, MTG2,
RFFL, TAOK2, FBXO32, COX6A1, POLR2C, PSEN1, WDR27, CBLN3, LRRC20, CDC42SE1, POLD1, RPL18, TFIP11, POLR1E, PSMA5, SCD, SLC45A3, DEGS1, NOVA1, IDH3A, FXN, CAPRIN1, S100A13, RBM47, ZC3H12A,
ACAA2, MAP3K6, UBA52, PHYKPL, CCDC87, TSACC, MIR718, SAXO6, TOMM20, SIT1, ACOT9, NEMF, GTF2H5, ZNF274, KLHL9, PLAAT3, METAP2, FRMD6, SH3RF1, TUBGCP5, SLC2A6, RFTN1, HLX, MCM4, PPP3R1,
HGFAC, RXYLT1, POP7, CGAS, CHMP1A, BRPF3, CPOX, SPIRE2, PPM1K, DVL1, FAM219A, CCDC34, BTBD9, PTDSS1, NCBP1, SNX1, BRWD3, ATP6AP2, KIF18B, ACSL5, COQ10B, PSMB5, ASRGL1, ZNRF3, GLS,
ENHO, ZBTB5, RPS3A, SMIM8, RPA1, RPL35, SESN3, ART1, POLR3G, TESPA1, GSTT2, AHNAK, LUZP1, PRPF40A, DDX39A, DARS2, ADAMTS20, HRC, TIAM2, ASF1B, IARS2, TUG1, RNMT, CCDC14, ABHD13,
ITGAL, MTMR6, ODAD3, RPUSD3, NCBP2, RPL12, RGS19, MLH3, NUP153, TAGLN2, ATP5F1D, SRSF2, FRG1, PON2, ARHGAP45, AFMID, CCNE2, NFATC3, SEC11C, INPP5K, URB2, PRRG2, SLC25A37, CIAO2B, CCNY,
CRYZ, ISL2, ARPC4, PJA1, TRMT10A, NFATC1, CMTR2, ZNF691, ABCG2, KCTD3, FBXO44, EEF2KMT, IRF3, SERP1, USP16, SAT1, OPA3, FUBP1, CWF19L2, SARAF, PPP1CB, GTF3C4, SLC25A10, CCDC32, LITAF,
PTPRS, CCT3, PNPLA3, PSMB4, H1-5, NDUFB3, RB1, LY75, FBXL18, EVA1B, TBC1D31, ZNF579, CETN3, KAT6A, POU2F1, WWTR1, MZT1, CDC42BPB, NT5DC3, ANP32B, TMCC3, ADAT1, MCCC2, ZYG11B, RNU11,
TMEM52B, SSBP2, TMEM101, BTNL2, ESS2, SLC16A2, EXO1, CHAC1, SFXN4, CORO2A, BBS12, DTWD2, METTL9, WDR25, PCED1A, GBA2, SELPLG, PIGG, OGT, PPIE, SNX20, GABPB2, WBP1, NAPA, SETX,
PSMB2, CPNE2, DIAPH1, MIR142, HTRA2, SLC25A33, MADD, HAUS8, NDUFAF5, TUT4, ASB15, KCTD2, ADD1, SS18L2, SLC39A11, HSD17B4, SS18, NUDT22, ZNF12, GNG7, TGS1, SLC22A3, GAPVD1, ZNF420, NPHP1,
RBSN, CHFR, ARID2, SLC46A1, NR2F6, AKIRIN2, UPF1, TIMMDC1, RPP38, SRF, SP1, COPS8, PRXL2A, SNRNP27, TMEM17, THOC2, AP3D1, TIMM10B, CFAP58, POMP, LAPTM4A, PKIG, UCHL5, GGH, GK5,
CDC42SE2, PPP2R5B, FTL, SERINC1, RHBDF1, USP40, TMEM242, LGALS1, RNASEK, CYB5D2, UBAP2, VPS35, HERC1, UTP15, ARF6, EXT1, KMT5B, EIF3H, NUDT7, NPTN, CENPC, RMI2, YWHAH, DDX59, NOD2,
NSMCE3, RAB9A, ELAC1, HCCS, TRAPPC6B, SERTAD3, DKC1, RNF157, HDAC8, ACBD3, ZC3H18, BCL6B, PPP1R27, NAGPA, CELF1, XKR8, USHBP1, EEF1A1, WHAMM, GMFG, SGK3, ZDHHC20, TMEM14A, NTAQ1, IL23A,
INSIG1, ETFDH, CLASRP, RALBP1, BBC3, SRPK2, BORA, METTL8, FASN, NIPSNAP2, STARD7, TOR1B, TATDN2, MOB3C, TOP3B, AP3M2, SERINC4, EIF2D, ADSL, B3GALT4, BCAP29, NDUFA10, PFKFB4, WDR11, BAZ2A,
MARS1, ITM2B, LYPLA2, SRPRA, BCL2L12, CCDC191, SAR1A, PGK1, MLLT10, GCA, MOB1A, SOWAHC, ZBTB46, LRRFIP2, PIGB, SH3PXD2B, DIP2A, ZNF676, TMCO1, MAD2L1BP, LHFPL7, TRIM11, PPP6C, NFATC2IP, KIF5B,
SCCPDH, UBXN6, ZNF764, CCNK, NDUFB10, SAAL1, UGDH, DDX20, ALDH3A2, SNAPC5, KLF4, SAP30, RPS4X, GUSB, DRG2, USP14, CCDC88A, TKFC, SPRING1, KCNA7, RAPGEF1, ZNFX1, ETFRF1, ATXN7L2, RPIA,
ENTPD1, SRBD1, SNORD12, F2R, TMA16, KCNAB3, FAS, LPCAT4, RPS23, C22orf23, ZNF280C, MMACHC, B4GALNT1, SNRK, ZC2HC1A, AFTPH, ZNF780A, TIMM10, FOXN2, CRBN, URI1, RIPK3, MFAP3, USP22, UBE2R2,
PPAT, TFDP2, TMEM87A, SS18L1, IRF4, NECAP1, USP7, SFXN3, MYO19, ZBTB42, ZCCHC18, PMEPA1, ACAT1, TP53BP1, CD37, DRC10, NHERF1, BAG5, PRC1, SREBF1, BTBD6, LENG9, KIF21B, ACTR1B, ATG4A,
PWWP2B, CDK9, ZNF253, NICN1, RAVER1, SLC43A2, CCL1, TBL1X, PLEKHB2, CEP89, NEK1, BAIAP2, ASH2L, TMEM191C, ZNF280B, MAP3K20, RPS8, SOCS5, BBLN, NPEPPS, ISCU, ATG9B, HECA, EP400, PAN2,
ADHFE1, XYLT1, ETF1, RAB40C, NELFCD, SDF2, MAN1A2, FNTB, VTI1A, SLC36A4, PIGV, PEX11G, MRPL17, NTPCR, MYO1C, ZNF267, CD22, MYH10, CINP, ARF3, PABPC1, CEMIP2, CFL2, CASP6, CDNF,
HLA-E, MRPL50, PTTG1, BBIP1, P4HB, DNPEP, D2HGDH, ZNF182, UNC5CL, IL15RA, AKT2, INIP, CFAP52, CACTIN, APH1A, UQCRC2, GINM1, DCBLD1, SLC35F5, LRP12, ERP29, PRKCZ, CHTF18, FBXL14, RBPMS,
NUDT9, NCOA2, MARVELD2, FBXO21, SRRM1, DCTN4, STXBP4, CALU, PIN4, ALG5, POLB, PGAP4, SLC25A51, SMIM14, RNF13, HSPA4, IFT25, NDFIP1, GLMP, SENP1, CD80, MTA3, KIF20A, MOCS3, RUFY2,
RBM10, ARHGEF4, SNORD35A, PDF, STK38L, IKZF5, HAX1, COPG1, CENPP, ARFGAP2, SLC6A9, ADTRP, SLC17A9, GDF5, FCHO2, MTCP1, TMEM258, TMED7, GPRASP1, CWC27, PLEKHO2, UPF2, LLPH, TCEANC, FEM1B,
UBE2L6, TAPBP, ZC3H7B, LOC256880, PYROXD2, SNX10, MRS2, SERINC3, ASB3, SNRPB, TAB3, NANOS1, H4C2, CD48, MXD4, PI4KA, VWA8, PPIH, MXD1, CENPK, IMPDH1, ST3GAL6, RRAS2, DYRK3, CCDC78,
CHID1, EPHX1, SCRN3, PODXL, SLC43A1, NYAP1, MPDU1, GTPBP3, THUMPD2, RAC2, METTL23, SYNJ2BP, NATD1, ADORA2A, SLC9A8, PLSCR2, METTL26, DENND1B, MCOLN2, ZNF790, H3-3A, SNORA21, SF3B5, PPP1R12A, SLC28A2,
CBX7, SETBP1, RRP15, FKBP2, BHLHE41, TMEM176B, LRRC40, FAM89A, ABHD17C, POLG, EXOC5, VASH1, SECISBP2, PRKAR2B, CCDC157, NDUFS2, ACLY, TBC1D24, NMNAT3, KIFC2, POLR1F, MAP2, TNFAIP1, UBE2D1, BCAP31,
COX10, COX14, AIMP2, PEX1, GPSM1, ASS1, EXOSC2, PSMB1, SEH1L, PRPF38B, MAP4, HNRNPH3, MTHFD1L, CCDC38, NANP, TMEM168, EIF2AK3, ASB1, SCARNA13, LY6E, DBNDD2, SUN1, DCAF6, COQ3, RPUSD2,
PGBD1, ZSCAN21, CYREN, PANK1, UTP25, RHBDL3, GDI2, CABLES2, DNAJC22, VMA12, NIP7, ZBTB34, ZBTB21, FXR1, RNF10, CMIP, SPOPL, CPSF1, GTPBP2, RNF20, GTF3C1, OLFML2B, RGCC, PTPN4, PLPP1,
OS9, GAN, CHD9, SDCCAG8, ARHGEF1, FADS2, OGDHL, LTB, FKBP3, EXOSC1, ATG3, ETAA1, TLCD5, ARK2N, ACOT7, DDIT4, RPL36, REPS1, MFNG, FAM76B, C4orf46, ZNF605, PPP1R15A, EAF1, SPI1,
HCN3, ARPC1A, ARID4B, BRIX1, UBR7, MIR130B, ITGA5, H2AC12, NUDT2, MLLT3, SH3KBP1, ABCA5, TTC17, CNP, PLK4, HGS, POLR2M, MMP17, RPS27A, ZFAND2A, CSNK1G3, TIMM29, PDZD4, AUP1, PLAG1,
SLK, SASS6, KLHL18, GPATCH1, PYROXD1, POLR3D, IFRD2, MIR663A, TKT, KIF13B, PTPRVP, MED8, NDUFS5, COG7, ITGB3, SLC7A6, COIL, LRRC1, PALS2, ACY1, CDC34, ANKZF1, ODAD4, UROD, ZNF202,
UNK, ATG4B, BCAT2, RFC2, ANAPC10, SRGN, NOM1, MIR3143, RAB11FIP2, LRCOL1, TEX261, SEC24C, GPSM3, RASSF7, TTYH2, UTP6, H2AC21, LAMTOR2, IL27RA, SLC41A1, DGAT2, PAFAH1B2, MANEA, B4GALNT4, AHCYL2,
ZNF48, CD74, ARHGAP25, VAMP4, MED22, FNBP1L, TLE3, SRD5A3, ABHD15, RYK, CCT5, GFI1, LSM10, CRIP1, BUB1B, SNAI1, CHMP6, POMT1, KREMEN1, CEP95, DLGAP5, HERPUD1, MPP3, SF1, COX17,
ZNF574, SCAF4, PITPNB, CIRSR, SNX6, THAP12, ASB18, BLZF1, PCID2, OSBPL3, MLX, GCH1, LSS, FBXO10, TBC1D1, RPS24, KHK, NR1H2, GAS2L3, CST3, ZNF263, LBH, PINK1, TMTC4, IFT74,
SNORD22, H2BC6, FAM20B, MIGA1, TM2D3, PBDC1, ANXA7, COX8A, C1orf54, NBN, SBK1, TESK1, P4HTM, TLR4, BCL10, OCIAD1, ARPP19, FCHO1, SLC35F6, PPP1R2, GLG1, NDUFV1, DDHD1, SNORA24, FKBP15,
GLIPR1, BCLAF3, SLC7A5P1, PRIM1, ASPM, APEH, SPEN, POR, PLEKHG3, E2F7, CHD6, MKRN1, SPCS2, TMEM120B, PROX2, RSU1, PXK, GLS2, ABCD4, EIF3G, VCPIP1, MRRF, WDR4, TCERG1, MIR301B,
RAB5C, ZPR1, TTC19, SORD, ASB7, PGPEP1, ALG13, SLC66A3, NCAPG, ITPRIP, EZH2, JCAD, HERC4, ZFP82, ACBD6, THAP7-AS1, TTLL11, BAG2, WARS1, YIPF5, ZNF282, UFL1, ZNF76, TECPR1, UBE2Q1,
WIZ, METAP1D, GIMAP8, TTC13, CD53, SYTL1, NOXO1, ZNF235, RPL28, SLC17A5, COX4I1, ANKS3, PRAF2, GSTM1, CPT2, MALAT1, SLC25A16, CHCHD10, NLE1, IRF2, TOE1, ZNF451, OSTM1, PAK4, RIN3,
PTGIR, SWI5, MYCBPAP, IGSF3, TOMM34, RBL1, ARHGAP33, GGA3, DPP4, LAMTOR4, PGM3, DUSP5, CHCHD1, RCHY1, TUBB2B, EHD3, WDR91, GLMN, SMIM12, ATP5IF1, HSH2D, UROS, TRIM24, EXOC8, METTL13,
ANKRD40, DUSP18, CALR, AKIRIN1, HEXA, SYNJ1, CD9, IMP4, BTF3, FAM178B, MTA1, DNAJB5, SF3B4, CGGBP1, CAMSAP1, NUBP1, HELZ2, PLCD3, UBAP2L, POLD2, SLC16A13, KCNH4, TNPO3, CDCA8, MAML1,
FAM53A, PSMC4

Link: http://www.ncbi.nlm.nih.gov/gene/7936
